Organism: Arabidopsis thaliana
Source: Gene Ontology annotations
Aspect: molecular function
Evidence codes: IBA biological aspect of ancestor; IDA direct assay; IEA electronic annotation

Genes annotated directly (6):
- PRMT10 (protein arginine methyltransferase 10): enables, IDA PMID:18007657; IEA; IBA
- PRMT4A (protein arginine methyltransferase 4A): enables, IDA PMID:18660432; IEA
- SKB1 (SHK1 binding protein 1): enables, IDA PMID:21097700; IEA
- PRMT4B (protein arginine methyltransferase 4B): enables, IDA PMID:18660432; IEA
- AT5G65860 (ankyrin repeat family protein): enables, IEA
- PRMT11 (arginine methyltransferase 11): enables, IDA PMID:17711414; IEA; IBA

Genes annotated directly: enables, IEA; IBA (4):
- PRMT1A (protein arginine methyltransferase 1A)
- PRMT6 (protein arginine methyltransferase 6)
- PRMT3 (protein arginine methyltransferase 3)
- PRMT7 (protein arginine methyltransferase 7)

Further genes annotated to more specific terms (2):
AT3G28700, AT1G04900

GO term: protein-arginine N-methyltransferase activity
Catalysis of the reaction: S-adenosyl-L-methionine + (protein)-arginine = S-adenosyl-L-homocysteine + (protein)-N-methyl-arginine.
Identifier: GO:0016274
Synonyms: PRMT activity
Parent terms: is a protein methyltransferase activity; is a arginine N-methyltransferase activity
Child terms with annotated genes: protein arginine N5-methyltransferase activity (1); protein-arginine omega-N monomethyltransferase activity (4); protein-arginine omega-N asymmetric methyltransferase activity (6); protein-arginine omega-N symmetric methyltransferase activity (2); histone H3R17 methyltransferase activity (2); histone H4R3 methyltransferase activity (1); histone H3R2 methyltransferase activity (2); histone H3R26 methyltransferase activity (2)
